Disease: psychotic disorder
Species: Rattus norvegicus
Database: Rat Genome Database disease ontology annotations
Description: A cognitive disorder that involves abnormal thinking and perceptions resulting in a disconnection with reality.
Identifier: DOID:2468
Synonyms: brief reactive psychoses; brief reactive psychosis; psychoses; psychosis; psychotic disorders
Parent terms: is a cognitive disorder; is a Schizophrenia Spectrum and Other Psychotic Disorders
Child terms with annotated genes: X-linked intellectual disability-psychosis-macroorchidism syndrome (3); schizoaffective disorder (1); schizophrenia (408); substance-induced psychosis (100); Methylenetetrahydrofolate Reductase Deficiency (5)
Further genes annotated only to more specific terms: 451
Evidence codes: ISO sequence orthology

Genes annotated directly (41):
- Abcc9 (ATP binding cassette subfamily C member 9): ISO from ClinVar PMID:22608503
- Atp1a3 (ATPase Na+/K+ transporting subunit alpha 3): ISO from ClinVar PMID:25741868
- Avp (arginine vasopressin): ISO from CTD PMID:3567260
- Bdnf (brain-derived neurotrophic factor): ISO from CTD PMID:14708030
- Cacna1h (calcium voltage-gated channel subunit alpha1 H): ISO from ClinVar PMID:15048902
- Cln8 (CLN8, transmembrane ER and ERGIC protein): ISO from ClinVar PMID:25741868
- Cplx1 (complexin 1): ISO from CTD PMID:14708030
- Cplx2 (complexin 2): ISO from CTD PMID:14708030
- Disc1 (DISC1 scaffold protein): ISO PMID:10814723 | susceptibility, ISO PMID:15386212
- Dlat (dihydrolipoamide S-acetyltransferase): ISO from ClinVar PMID:25741868
- Dmd (dystrophin): ISO from ClinVar PMID:25741868
- Drd5 (dopamine receptor D5): ISO from CTD PMID:14708030
- Dync2i1 (dynein 2 intermediate chain 1): ISO from ClinVar PMID:25741868
- Ears2 (glutamyl-tRNA synthetase 2, mitochondrial): ISO from ClinVar PMID:22492562
- Fbxw4 (F-box and WD repeat domain containing 4): ISO from ClinVar PMID:25741868
- Gdi1 (GDP dissociation inhibitor 1): ISO PMID:20421581
- Grin1 (glutamate ionotropic receptor NMDA type subunit 1): ISO from CTD PMID:14708030
- Htr1b (5-hydroxytryptamine receptor 1B): ISO from CTD PMID:14708030
- Htr2a (5-hydroxytryptamine receptor 2A): ISO from CTD PMID:14708030
- Kcnh2 (potassium voltage-gated channel subfamily H member 2): ISO from ClinVar PMID:10973849
- Lrsam1 (leucine rich repeat and sterile alpha motif containing 1): ISO from ClinVar PMID:25741868
- Mcph1 (microcephalin 1): ISO from ClinVar PMID:28492532
- Mt2 (metallothionein 2): ISO PMID:18992145
- Mt3 (metallothionein 3): ISO PMID:18992145
- Mto1 (mitochondrial tRNA translation optimization 1): ISO from ClinVar PMID:22608499
- Nexmif (neurite extension and migration factor): ISO from ClinVar PMID:25741868
- Nr3c1 (nuclear receptor subfamily 3, group C, member 1): ISO from CTD PMID:14708030
- Nrg1 (neuregulin 1): susceptibility, ISO PMID:16082692
- Ntrk1 (neurotrophic receptor tyrosine kinase 1): ISO from CTD PMID:14708030
- Polg (DNA polymerase gamma, catalytic subunit): ISO from ClinVar PMID:11431686
- Prss12 (serine protease 12): ISO from ClinVar PMID:25741868
- Pvalb (parvalbumin): ISO from CTD PMID:14708030
- Rbm12 (RNA binding motif protein 12): ISO from CTD PMID:28628109
- Rps6ka3 (ribosomal protein S6 kinase A3): ISO from ClinVar PMID:25741868
- Scn4a (sodium voltage-gated channel alpha subunit 4): ISO from ClinVar PMID:1310898
- Selenbp1 (selenium binding protein 1): ISO from CTD PMID:18163446
- Shank3 (SH3 and multiple ankyrin repeat domains 3): ISO from ClinVar PMID:24759409
- Slc6a1 (solute carrier family 6 member 1): ISO from ClinVar PMID:28492532
- Snap25 (synaptosome associated protein 25): ISO from CTD PMID:14708030
- Tph2 (tryptophan hydroxylase 2): ISO PMID:24491795
- Vcp (valosin-containing protein): ISO from ClinVar PMID:28492532

Genes annotated directly: ISO from ClinVar (9):
- App (amyloid beta precursor protein)
- Ash1l (ASH1 like histone lysine methyltransferase)
- Brwd3 (bromodomain and WD repeat domain containing 3)
- Camta1 (calmodulin binding transcription activator 1)
- Dscam (DS cell adhesion molecule)
- Hnrnpu (heterogeneous nuclear ribonucleoprotein U)
- Rcl1 (RNA terminal phosphate cyclase-like 1)
- Tcf4 (transcription factor 4)
- Wasf1 (WASP family member 1)

Shown not to apply (1):
- Nrg1 : no association, ISO PMID:20182055
